Organism: Mus musculus
Source: MSigDB 2026.2.Mm, Reactome pathways

Members (203):
Abl1, Abraxas1, Adrm1, Apbb1, Atm, Atrip, Babam1, Babam2, Bap1, Bard1, Baz1b, Blm, Brca1, Brca2, Brcc3, Brip1, Ccna1, Ccna2, Cdk2, Chek1, Chek2, Clspn, Cul4a, Cul4b, Dclre1c,
Ddb1, Dna2, Eme1, Eme2, Ercc1, Ercc4, Exo1, Eya1, Eya2, Eya3, Eya4, Fen1, Fignl1, Firrm, Gen1, H2ax, H2bc1, H2bc11, H2bc12, H2bc13, H2bc15, H2bc18, H2bc21, H2bc22, H2bc23,
H2bc24, H2bc26, H2bc27, H2bc3, H2bc4, H2bc6, H2bc7, H2bc8, H2bc9, H3f4, H4c1, H4c11, H4c12, H4c14, H4c16, H4c17, H4c18, H4c2, H4c3, H4c4, H4c6, H4c8, H4c9, Herc2, Hus1,
Kat5, Kdm4a, Kdm4b, Kpna2, Kpna2rt, Lig1, Lig3, Lig4, Mapk8, Mdc1, Mre11a, Mus81, Nbn, Nhej1, Nsd2, Palb2, Parp1, Parp2, Paxip1, Pcna, Phf6, Pias4, Pold1, Pold2, Pold4,
Pole, Pole2, Pole3, Pole4, Polh, Polk, Poll, Polm, Polq, Ppp4c, Ppp4r2, Ppp5c, Prkdc, Psma1, Psma2, Psma3, Psma4, Psma5, Psma6, Psma7, Psmb1, Psmb2, Psmb3, Psmb4, Psmb5,
Psmb6, Psmb7, Psmc1, Psmc2, Psmc3, Psmc4, Psmc5, Psmc6, Psmd1, Psmd11, Psmd12, Psmd13, Psmd14, Psmd2, Psmd3, Psmd6, Psmd7, Psmd8, Rad1, Rad17, Rad50, Rad51, Rad51ap1, Rad51b, Rad51c,
Rad51d, Rad52, Rad9a, Rad9b, Rbbp8, Rbx1, Rfc1, Rfc2, Rfc3, Rfc4, Rfc5, Rhno1, Rif1, Rmi1, Rmi2, Rnf168, Rnf4, Rnf8, Rpa1, Rpa2, Rpa3, Rps27a, Sirt6, Slx1b, Slx4,
Smarca5, Spidr, Sumo1, Sumo2, Tdp1, Tdp2, Timeless, Tipin, Top3a, Topbp1, Trp53, Trp53bp1, Uba52, Uba52rt, Ubb, Ubc, Ube2i, Ube2n, Ube2v2, Ubxn1, Uimc1, Wrn, Xrcc1, Xrcc2, Xrcc3,
Xrcc4, Xrcc5, Xrcc6

Gene set: REACTOME_DNA_DOUBLE_STRAND_BREAK_REPAIR
DNA Double-Strand Break Repair
Exact source: R-MMU-5693532
